# ribophagy

Organism: Gallus gallus
Source: Gene Ontology annotations
Aspect: biological process
Evidence codes: IBA biological aspect of ancestor

The selective degradation of mature ribosomes by macroautophagy.

Genes annotated directly (1):
- RB1CC1 (RB1 inducible coiled-coil 1): involved in, IBA

Identifier: GO:0034517
Parent terms: is a macroautophagy
